Transcription factor: FOXD4 (forkhead box D4)
Species: Homo sapiens
Database: ChEA3 tissue library, other lower GI
Content: genes co-expressed with the factor in samples of this tissue

Co-expressed genes (300):
OR7E28P, HMGA1P3, CCER2, RP11-793I11.1, OR4N3P, AP000619.5, AE000661.36, AC003682.17, EIF4HP2, MRPS31P2, TATDN2P1, RP11-321A17.3, MRGPRX3, EEF1GP7, MAGEB17, CYP27B1, HMGB1P45, RP4-570O12.2, RP11-462B18.1, CNTNAP3P2, CCNL2P1, RPL21P6, OR7E37P, RP11-326L17.1, AP000322.53,
CH507-396I9.3, PLA2G3, AC003989.4, AC012066.1, ATP1B1P1, RPL21P44, PRAMENP, RP11-179A10.2, RP11-56M3.1, RP11-178C3.1, G6PC2, KRT8P23, P2RX2, AC007318.5, RP4-718P11.1, PRSS33, AP000721.4, RP13-228J13.8, DLEU7, RPL6P30, CTD-3006G17.2, CHCHD4P4, RP11-247I13.3, TRIM60P14, CORT,
FGF17, IGLV5-52, AC008753.3, RP11-281O15.7, ANKRD20A18P, YWHAQP5, PGM5P4, TUBB8P7, DEUP1, HLA-W, RP11-206P5.1, SPDYE20P, SLC26A5, RP1-199J3.5, RP11-333E13.4, MTND5P26, RP11-200A13.2, RP11-1275J23.3, SLC22A20P, RP11-1H15.1, RPL19P13, RP11-248E9.7, RP11-493E3.1, RBMS1P1, RP4-725G10.4,
RP11-467H10.1, PCDHA5, LHFPL7, ANKRD34B, RPL6P12, FNDC11, DUXA, CTB-70D19.1, FAM197Y7, RP11-175B9.2, FAAHP1, ANKRD7, IZUMO1, CTD-2013N17.1, RAB4B, GRK7, HNRNPA1L3, RP11-231C14.4, KCNH6, TMEM88, TMEM52B, PPP1R14BP2, ZNF114, CH17-264B6.3, RPS3AP6,
LINC03042, OR7E94P, CEACAM8, RP11-486A14.1, GS1-124K5.9, ZBTB35, MFAP1, GAGE1, RAET1E, ANTKMT, STRIP2, AC013262.1, RP11-583F2.1, DDX25, AC068657.2, ALOX15, RPSAP69, SEMA6B, CTD-2375G15.1, LAMB4, DNAAF3, CTD-2574D22.6, ZYG11A, FLT3LG, GOLGA8S,
NBPF25P, C17orf67, TTYH1, RPS18P13, SRARP, E4F1, KRT13, RP11-460N20.7, DNAH2, GAS2L2, MAK, SNIP1, TESK1, PRR29, DRC5, POLD1, RP5-837I24.1, TG, HRAS, GJB3, RP11-645C24.4, GAPDHP72, FXYD6-FXYD2, RPL18P11, ABCC10,
SERPINB10, SERPINA6, GGA1, TMEM233, ALDH16A1, RP11-340E6.1, DBF4B, BRCC3P1, MTND2P16, GABRG3, THNSL2, NEK8, NDUFAF8, UNC93B6, SLIRP-OT1, URAHP, CFAP65, ADPRS, TMEM255B, SPINK9, CTD-2583A14.11, RP11-274B21.3, ZNF90P3, TERT, TTC23L,
AC002310.13, CCDC163, ZNF511, RPS18P12, KRT15, USP36, ZNF329, FCRL2, CHAF1A, RP11-331G2.6, KCNMB4, IRGM, FRMPD2, ARL8A, DDTL, CLTRN, AC105342.1, CDH7, MRI1, RP11-687F6.4, SLC25A39, FAM174B, RP11-134E15.2, VPS35L, ANKFN1,
SPATS1, MTCO3P21, ARMC3, MAS1, DXO, ENKD1, LRRC43, AC006978.6, RP11-424C20.2, CHTF18, YWHAEP7, MAP7D2, NPHP3-ACAD11, ERICH5, OPRM1, ZNF579, ARHGAP42P4, RAB39A, HDHD5, PI4KB, MEFV, DYNC2I1, FLYWCH1, TMEM265, AGXT,
AADACL2, KCNJ5, RPL35P5, ZRSR2, ZBBX, CFAP100, TMEM40, CTD-2073O6.1, TSPAN31, ADGRD2, GRM4, FAM222A, TOP3BP1, FO538757.2, PCP2, RIIAD1, MSANTD1, CCDC13, ATAD3A, DEMA1, RSPH1, GRIN1, CEP63, RMND5B, MTCO2P12,
TELO2, ZSCAN5A, RP11-533F5.2, ASB18, CIMIP2C, TEDDM1, QTGAL, RPL35P1, RGS12, PCDHB1, CLPTM1L, AC000095.12, TTLL10, POU2AF1, VSIG1, C5orf63, PRICKLE3, RP11-270M14.1, DUSP28, AC073551.1, EIF3IP1, AP000568.2, VWA3B, RP11-5A19.5, GRIN3B,
PAAF1, LRTOMT, RP11-544M22.13, ALG1L1P, LIMCH1, AC091492.2, SEC14L4, SLC25A33, KCNE1, APLN, GNB1L, DEPDC4, ZNF600, CCL14, RP11-165H4.2, KLHDC7A, ALDH4A1, ARHGAP8, ANKRD53, RASAL1, PIDD1, HCAR1, CEACAM21, NCAPH, FANCA
